Organism: Homo sapiens
Source: miEAA, miRBase Seed family mature

microRNAs (2):
hsa-miR-6877-3p, hsa-miR-6819-3p

microRNA set: AGCCUCU
